Organism: Homo sapiens
Source: Harmonizome dataset GO Biological Process Annotations 2015
Set type: biological process

Genes (8):
ANK2, ARG1, ARSA, ARSB, CPOX, CYP17A1, FECH, S100B

Set: response to methylmercury
Any process that results in a change in state or activity of a cell or an organism (in terms of movement, secretion, enzyme production, gene expression, etc.) as a result of a methylmercury stimulus. (Gene Ontology, GO_0051597)
Link: http://amigo.geneontology.org/amigo/term/GO:0051597
